Organism: Mus musculus
Source: miEAA, miRTarBase mature

microRNAs (2):
- mmu-miR-331-5p
- mmu-miR-5098

microRNA set: Adtrp
